# Interactions between LOXL4 and oxidative stress pathway

Organism: Homo sapiens
Source: Harmonizome dataset WikiPathways Pathways 2024
Set type: pathway
Association: protein-pathway associations from curated pathways
Measurement: association by literature curation

Genes (18):
BMP2 DDR1 ANXA5 CDC37 NFE2L2 FN1 PKD1 SUV39H1 COL2A1 TGFB1 IGFBP7 SIRT1 FGF7 EXOC6 NQO1 LOXL4 NRF1 ECSIT

Link: https://www.wikipathways.org/pathways/WP3670.html
